single-stranded DNA exodeoxyribonuclease activity
Canis lupus familiaris, Gene Ontology annotations

Catalysis of the sequential cleavage of mononucleotides from a free 5' or 3' terminus of a single-stranded DNA molecule.

Identifier: GO:0008297
Parent terms: is a DNA exonuclease activity, producing 5'-phosphomonoesters
Child terms with annotated genes: single-stranded DNA 3'-5' DNA exonuclease activity (6); single-stranded DNA 5'-3' DNA exonuclease activity (3)
Aspect: molecular function
Evidence codes: IEA electronic annotation

Genes annotated directly (1):
- MGME1 (mitochondrial genome maintenance exonuclease 1): enables, IEA

Further genes annotated to more specific terms (8):
- EXD2 (exonuclease 3'-5' domain containing 2)
- EXO1 (exonuclease 1)
- EXO5 (exonuclease 5)
- ISG20 (interferon stimulated exonuclease gene 20)
- MEIOB (meiosis specific with OB-fold)
- POLE (DNA polymerase epsilon, catalytic subunit)
- POLG (DNA polymerase gamma, catalytic subunit)
- TATDN3 (TatD DNase domain containing 3)
